# Drosha complex

Organism: Homo sapiens
Source: Harmonizome dataset CORUM Protein Complexes
Set type: protein complex
Association: protein-protein complex associations from curated complexes
Measurement: association by literature curation

Genes (8):
DDX17 DROSHA DGCR8 HNRNPM TARDBP DDX5 DHX15 HNRNPH1

Link: http://mips.helmholtz-muenchen.de/genre/proj/corum/complexdetails.html?id=3029
